Disease: multiple mitochondrial dysfunctions syndrome 1
Species: Saccharomyces cerevisiae S288C
Database: Alliance of Genome Resources disease annotations
Description: A multiple mitochondrial dysfunctions syndrome that is characterized by weakness, respiratory failure, lack of neurologic development, lactic acidosis, and early death, and has material basis in autosomal recessive inheritance of homozygous or compound heterozygous mutation in the NFU1 iron-sulfur cluster scaffold gene on chromosome 2p13.
Identifier: DOID:0080133
Synonyms: MMDS1; NFU1 deficiency; NFU1-related condition
Parent terms: is a autosomal recessive disease; is a multiple mitochondrial dysfunctions syndrome
Evidence codes: IEA electronic annotation; IMP mutant phenotype; ISS sequence or structural similarity

Associated genes (1):
- NFU1 (Nfu1p): implicated via orthology, IEA based on NFU1 (Hsa), nfu-1 (Cel) | implicated, IMP PMID:40233434; ISS based on NFU1 (Hsa) PMID:40233434
